# thanatophoric dysplasia

Organism: Homo sapiens
Source: Alliance of Genome Resources disease annotations
Evidence codes: IAGP association of genotype and phenotype; IEA electronic annotation; IEP expression pattern

An osteochondrodysplasia that results in short arms and legs with excess folds of skin.

Associated genes (2):
- FGFR3 (fibroblast growth factor receptor 3): implicated via orthology, IEA based on Fgfr3 (Mmu) | implicated, IAGP PMID:10073901; IAGP | marker, IEP PMID:9302269
- HSPG2 (heparan sulfate proteoglycan 2): implicated via orthology, IEA based on Hspg2 (Mmu)

Further genes annotated to more specific terms (1):
- COL2A1 (collagen type II alpha 1 chain)

Identifier: DOID:13481
Synonyms: Thanatophoric Dwarfism; Thanatophoric Dwarfisms; thanatophoric dysplasias; thanatophoric short stature
Parent terms: is a osteochondrodysplasia; is a achondroplasia; is a Infant, Newborn, Diseases; is a Congenital Limb Deformities
Child terms with annotated genes: Torrance type platyspondylic dysplasia (1)
